microRNA set: establishment of localization in cell
Species: Mus musculus
Database: miEAA, miRPathDB GO Biological process mature

microRNAs (11):
mmu-miR-135a-5p, mmu-miR-135b-5p, mmu-miR-151-3p, mmu-miR-1a-3p, mmu-miR-1b-3p, mmu-miR-206-3p, mmu-miR-211-5p, mmu-miR-378b, mmu-miR-3964, mmu-miR-471-3p, mmu-miR-615-5p
